Organism: Xenopus tropicalis
Source: Alliance of Genome Resources disease annotations
Evidence codes: IEA electronic annotation

Associated genes (1):
- epha10.2 (EPH receptor A10 gene 2): implicated via orthology, IEA based on EPHA10 (Hsa)

Disease: autosomal dominant nonsyndromic deafness 88
An autosomal dominant nonsyndromic deafness characterized by postlingual progressive severe sensorineural hearing loss with tinnitus that has material basis in heterozygous mutation in the EPHA10 gene on chromosome 1p34.
Identifier: DOID:0070611
Synonyms: deafness, autosomal dominant 88; DFNA88; hearing loss, autosomal dominant 88
Parent terms: is a autosomal dominant nonsyndromic deafness
